MSANTD1 (Myb/SANT DNA binding domain containing 1)
Homo sapiens, ChEA3 tissue library, heart

Content: genes co-expressed with the factor in samples of this tissue

Co-expressed genes (300):
CTD-2265D6.2, GBX1, RBM22P2, CNR2, TRIM72, RP11-444E17.6, CD3G, MOGAT3, INGX, RPH3A, MAS1, LRRC37A5P, RP11-58E21.1, MS4A10, SPATA31G1, RHBG, RP11-483G21.3, IZUMO2, CXCR6, CCDC142, RP11-102M11.1, SLC36A2, IL12RB1, HDAC4, RP11-767L7.1,
NME9, SFI1, ZNF791, RP11-665C16.1, ELOCP33, AL590235.1, RPL18AP3, SLC6A14, MFSD1P1, CREG2, OR7E94P, CTD-2540L5.9, GRAMD4P3, CCL22, MEI1, RP11-730A19.5, SYCP1, RPS6P20, CCDC163, AC069542.1, SPATA1, RP11-44M6.3, ZNF333, TSPYL6, NOS1,
ATP1A4, ZNF716, PRSS40A, SNRPGP4, KCNA7, PLCD4, MTHFD2P1, ZIM3, TMEM14EP, MRPS17P1, ARL17B, AP004289.1, ZBTB16, TERB1, RP11-390M11.1, PSG2, AC016712.1, ADARB2, SLC35G6, HSD17B7, SERBP1P6, IGHVII-20-3, RP11-119H12.3, BEST3, AL353898.1,
COG8, TMEM239, BORCS5, GPR82, SLC52A1, GLIPR1L2, KIAA0408, RP11-449L13.2, AC074367.1, CCT6B, TMEM52, PSMD10P2, GTF2IP11, RP5-1198O20.5, ABCG5, UNC13C, FBXL18, AL354828.2, AL365202.1, ZBTB8A, ABCA5, TMEM78, KLHL40, DENND2C, ILF2P1,
AGBL1, RP11-346I3.2, CA5A, CCNL2P1, CTD-2290C23.1, KCNT1, RP11-181D18.4, C15orf40, LIPT1, RP4-791K14.2, TASL, RP11-293B7.1, RYR1, KRTAP9-6, NEB, PPP1R27, UCP3, CTRC, TNNC2, TP63, PHKA1P1, MYH1, SMTNL1, ARPP21, TNNI2,
AMPD1, RP11-5N19.3, MYH2, MYL1, AGMAT, PPDPFL, CACNA1S, IGFN1, MYF6, MYL11, MYBPC2, TMOD4, AC004953.1, ATP2A1, ANKRD39, RP11-2I17.1, PFKFB1, RP11-44D5.1, CNOT4, MYBPC1, CACNG1, ITIH6, BOLL, AL132640.1, PYGM,
MYLK2, CLCN1, RP11-677N16.1, AL590762.11, MEGF11, IGHVII-28-2, AC107081.1, SH2D1B, PRKAG3, MYT1L, MYH8, IL10, AL645728.1, KRT18P62, CDH18, CYP51A1P3, UBQLN3, ARX, KLHL35, MTCO3P11, USP6, LRRC30, SSH2, ART1, MYH3,
ZPR1, NUDT13, ADGRD2, ATP2B2, RP11-18B3.3, STAC3, RP11-259P15.4, SAR1B, RBM14-RBM4, RALGAPA2, METTL14, LBX1, CDHR4, TRAF6, STAG3, RPL21P122, ASS1P2, ADCY2, NEURL1, AF121897.4, PRDX3P4, RP11-345K20.2, PADI2, CIMIP2B, AL049794.1,
CASQ1, CH17-60O17.11, IGHVII-44-2D, CTB-134H23.3, DUSP29, HMGB1P39, OR7D2, SIX1, RP11-792A8.1, ITGAD, MYOZ1, RP5-966M1.6, TPM3P7, SCN4A, TMEM105, ACTL10, CHRNA10, JPH1, SAG, PM20D1, MIDEAS, PRR3, ZNF554, PRKCQ, CFAP97D1,
AC073072.1, DNHD1, DUSP10, SPRTN, UNGP1, AC111200.2, AC074019.2, AC005086.2, BNIP3P37, AC007347.1, LINC03042, FHL3, AC073333.1, CA3, SLC8A3, AC073065.3, GUCY1B2, NECTIN4-AS1, ZNF599, TNNT3, AC131263.1, RP4-613B23.5, CA6, MTHFR, GK5,
NLRC3, STAG3L5P, RP11-169L17.3, U91328.2, CALML6, RPL7AP60, USF3, RREB1, ZBTB8B, RPL21P8, HLA-V, AC004824.1, AC004824.2, AC009060.1, RP5-1087E8.2, HINFP, IQCN, CCDC134, AC092933.4, ALOX12P1, PABIR3, RP11-688H10.1, ATXN1, CTC-539A10.7, AC010522.1,
YWHAQP5, VSIG8, LRRC3B, IHO1, RHOBTB1, TMEM213, ASB4, RP13-198D9.4, AC073657.1, IGHVII-23-1, OR52W1, SDHCP1, RPL12P12, ELL2P1, RP11-108F13.2, AL691477.1, SDAD1P4, AC006033.22, PHKA1, DDX3P1, KIF1B, CNGB3, WHAMM, RP11-809N15.3, CYP4F8
